Organism: Homo sapiens
Source: Enrichr library Cancer Cell Line Encyclopedia
Set type: genes highly expressed in a cancer cell line relative to other lines
Resource: https://portals.broadinstitute.org/ccle/home

Genes (228):
KBTBD8 NLGN1 PRKCB PRKD2 CX3CR1 NTRK3 JCHAIN FCRLA GM2A LOC400655 IL16 TMEM132B CSMD1 HBB WHRN SND1-IT1 ZNF749 CD79A P2RX1 TNFRSF17 CDHR3 PLD4 RGS13 CYSLTR1 IGLV6-57
NKAIN2 CALN1 GRIK3 RBFOX1 PRKG1 PHF2P1 SVOP PAGE1 ZNF780B H4C6 DPPA4 TRAF3IP3 GAS2 LOC100652740 CALHM1 MS4A1 PNOC FCGR2B TUBGCP5 CCL4 LOC100128751 ZNF41 LOC100130992 TENT5C MYOM2
SEC16B LOC100130855 SSX1 WSCD2 H2AC16 CCL1 H2AC8 LOC201477 CAMP FLJ39080 LEFTY1 PCP4 TSHR PDIA2 LOC100652787 AMELX TEX12 LOC100505650 LINC02909 SH2B2 MYBPC1 EGR2 WAS LOC100652856 LOC100507006
NLRC3 BRINP2 CD86 CCR7 OR10A5 CEACAM21 ANKDD1A SLCO2A1 PROSER3 HEY2 RASL10B FAM9B SLC8A3 UGT2B17 CCDC69 DLGAP1 PAX1 PET100 COPE PACSIN1 LAX1 ARID1B BTK GPRC5D CCR6
TP63 WFDC5 LOC100506245 CCDC39 SEMA4A RSPH14 HLA-DMB ACY3 MZB1 RALGPS2 MAGEC1 COMMD3 TMC1 TEX101 PDE7A BTN1A1 ZNF503-AS1 ITGB7 CD180 PAK5 FGD2 BCL2L11 CD3G LOC727924 CD177
LY9 TCF24 LOC653739 IL5RA SRCAP NLGN4X RNASE6 KLF8 GIMAP6 SLC5A11 LOC100505564 PARN VPREB3 RHOBTB2 AACSP1 CELA1 ADCY2 PAK1 OAS2 ENTREP1 PRL FAM215A SIDT1 DRC2 FCER2
KRTAP11-1 OR2B6 PLXNC1 MDS2 SPCS2 PASD1 FCRLB GH1 SHISAL2A LAMP5 ADGRG5 FCHSD2 ERC2 CXXC1 KLHL3 NAA40 MYCBP2 DPPA2 H2BC14 ESR1 PTPRCAP SNX22 UBE2J1 LINC01148 TXNDC11
DERL3 DDN SPAG6 ZBP1 USP2 C1orf220 ANKRD26P3 IGKC CD48 MAGEA1 H2BC17 HBD GABRG2 ESR2 FAM133A IL12RB1 SMPD3 LOC100131733 HMG20A TAPBPL PLA2G2E TSHZ2 H2BC10 MTDH LOC400958
ACTL8 KCNA3 ZC3H12B OR4N4 OTX2-AS1 CEP85L HOMEZ FAABTP KCNK12 LIMD1 MEF2C UTP3 INKA1 DNAAF1 SCN2A SPINK2 ZNF276 CD79B CYRIA PMCHL1 FCRL5 FCMR LOC283143 CD37 HCG11
LOC286467 ACOXL MCM9

Set: KARPAS620 HAEMATOPOIETIC AND LYMPHOID TISSUE
